Compound: Decyl Sulfamate
Species: Homo sapiens
Database: DSigDB
Evidence: Therapeutic Target Database

Inhibitor (7):
CA1, CA12, CA14, CA2, CA4, CA6, CA9
